# AEBP2 human tf ARCHS4 coexpression

Organism: Homo sapiens
Source: Enrichr library ARCHS4 TFs Coexp
Set type: genes whose expression correlates most with the named gene across public RNA-seq samples
Resource: http://amp.pharm.mssm.edu/archs4

Genes (299):
NHSL1 SRSF3 CASP2 DNA2 NAA15 FAM171B LIX1 ZDHHC2 RPL17P40 ANP32E SLC22A25 DNAJC24 SRP9 UBE2W PES1P2 PHACTR2 SLC30A7 DELEC1 CRIPTO SKP1 RO60 PCBD2 DNAJC3 CDC42BPA LDHAL6CP
SAR1B MIMS1 ZNF850 TMX1 TRAPPC2 THAP5 SLC39A9 ZNF286A INO80D MTPAP DCPH1 CCNC FOXN2 ANKRD10 CSTF1 NT5DC3 MRPS6P2 TERF1 CARMIL1 SMU1 PAPOLG PPP1CB RP11-307A17.2 SLC41A2 SDHD
DNAJC16 MORF4L1 ACOXL COMMD10 RP11-240B13.2 VSIG10 OPRM1 RAB33B SHISA2 TMTC3 RP11-611O2.3 PAFAH1B2 RP11-460G11.2 PTEN WNK3 CPE FAM76A SINHCAF YWHAZP4 THRAP3 MAK16 CDC7 PALS2 CRIPTO3 CSNK2A2
TTR MMS22L TMEM33 THUMPD1 SRSF10 PRPF39 TSPYL1 GTF2E1 TXLNA TBL1XR1 STRN3 NDUFA9P1 ZNF675 NAA20 IQCF3 RNGTT IAH1 R3HCC1L UBA6 SPDYA MRPL39 SKIL EML4 GPR22 SPCS1
DYNAP PTBP2 ZNF568 BROX SLX4IP RUNX1T1 ING3 HELLS OTUD3 ZIC2 TOR1AIP2 PSMD11 TRA2A ERO1A CXADR ZNF37BP DDX10 SET TMEM41B POGLUT1 DCLRE1C REEP3 NFIA ZNF382 RP11-390M11.1
ZNF146 ENAH TMEM209 FAM117B DPYSL2 AASS RP11-638L3.4 LSM12 TMEM263 SUMO1 BLOC1S3 ORC3 ELOVL6 TIAL1 CCND2 BCAT1 TMEM170A GCG NANOG SLC39A10 TAF1B EIF4E IDH1 CALM2 C18orf54
MIER1 SBNO1 TMED4 ZNF891 NR6A1 ADNP EIF2S3 ZNF814 RP11-1017G21.3 RP1-138B7.4 ZNF969P SALL4 PRDX3 ARID2 TMEM126B C6orf62 RP11-16E23.4 EAF1 SAMD8 ZNF121 HIGD1A ACVR2A UBE2B ELL2 RP11-162G10.1
RAD52 ERGIC2 CTB-2L9.1 CTD-2301A4.3 BARD1 ZNF544 XRRA1 UBE2N HNRNPH1 INTS6 KCNV1 TULP4 SEC22B PSMB5 EFNA5 ARL17B ZNF280B PPP6R3 ZNF518B TLK1 CNOT9 CCDC138 SRP19 ZNF286B RIN2
DTL PRXL2C PABPC5 SNRPN ZFP42 MKRN9P SGPL1 PCNP BMS1P16 TCF7L2 SMARCAD1 EYA3 SAR1A PABPC1P11 DAAM1 EIF4EP2 ATRX MARCHF6 UBE4A PDS5B LHFPL5 RP11-515E23.1 CENPQ SMAD2 CPNE8
CAPZA2 PSMD12 EEF1AKMT3 SRSF6 MOB1B FERRY3 PAK1IP1 CAPZA1 MARCKS PRELID3B OSTC CTC-359D24.3 DCUN1D1 RIMKLB SSR1 ZNF721 BAG4 RP4-635E18.9 FBXO36 RCOR3 WTAP TASOR RAB21 RP11-490K7.4 DNMT3A
OCLN FOXG1 ZNF451 DCP2 LIN7C OMD SCG5 BET1 ANKRD40 NUP155 OPN1SW FANCL RAP2B FGF12 MIR1915HG CACUL1 RP11-749H20.3 DCAF16 DCUN1D4 SUGT1 RAP2C CNEP1R1 ZNF486 RP11-453N18.1 RP11-386I23.1
SUCLA2 RRP15 ZCCHC10 SRGAP2C CSNK1A1 MRPL42 C1orf56 CBR4 MCOLN3 FNIP1 ZFX PAN3 CHP1 CCT6A3P LCLAT1 IGDCC4 PCSK2 RANBP17 TRIM59 DCAF13 TOM1L1 MAPK1IP1L ARF6 PSMA3
